microRNA set: miRNA-mediated gene silencing by mRNA destabilization (GO:0035279)
Species: Homo sapiens
Database: miEAA, GO Annotations mature

microRNAs (49):
- hsa-miR-564
- hsa-miR-140-5p
- hsa-miR-190b-5p
- hsa-miR-342-5p
- hsa-miR-135b-5p
- hsa-miR-96-5p
- hsa-miR-326
- hsa-miR-145-5p
- hsa-miR-423-5p
- hsa-miR-1-3p
- hsa-miR-517c-3p
- hsa-let-7a-5p
- hsa-let-7b-5p
- hsa-miR-485-5p
- hsa-miR-517a-3p
- hsa-miR-663a
- hsa-miR-665
- hsa-miR-151a-5p
- hsa-miR-9-5p
- hsa-miR-20a-5p
- hsa-miR-223-3p
- hsa-miR-185-5p
- hsa-miR-206
- hsa-miR-125b-5p
- hsa-miR-885-3p
- hsa-miR-543
- hsa-miR-106a-5p
- hsa-miR-23a-3p
- hsa-miR-191-5p
- hsa-miR-214-3p
- hsa-miR-27a-3p
- hsa-miR-18a-5p
- hsa-miR-302c-3p
- hsa-miR-210-5p
- hsa-miR-128-3p
- hsa-miR-137-3p
- hsa-miR-133a-3p
- hsa-miR-130a-3p
- hsa-miR-486-3p
- hsa-miR-93-5p
- hsa-miR-302a-3p
- hsa-miR-212-3p
- hsa-miR-103b
- hsa-miR-192-5p
- hsa-miR-100-5p
- hsa-miR-517b-3p
- hsa-miR-608
- hsa-miR-98-5p
- hsa-miR-146a-5p
